defense response to Gram-negative bacterium
Mus musculus, Gene Ontology annotations

Reactions triggered in response to the presence of a Gram-negative bacterium that act to protect the cell or organism.

Identifier: GO:0050829
Synonyms: defence response to Gram-negative bacteria; defence response to Gram-negative bacterium; defense response to Gram-negative bacteria
Parent terms: is a defense response to bacterium
Child terms with annotated genes: biosynthetic process of antibacterial peptides active against Gram-negative bacteria (1); neutrophil-mediated killing of gram-negative bacterium (6)
Aspect: biological process
Evidence codes: IBA biological aspect of ancestor; IDA direct assay; IEA electronic annotation; IGI genetic interaction; IMP mutant phenotype; ISO sequence orthology; ISS sequence or structural similarity; TAS traceable author statement

Genes annotated directly (45):
- Adgrb1 (adhesion G protein-coupled receptor B1): involved in, IMP PMID:21245295
- Aqp1 (aquaporin 1): involved in, IMP PMID:18665841; IEA; ISO
- Camp (cathelicidin antimicrobial peptide): acts upstream of or within, IDA PMID:9148921 | involved in, IMP (occurs in zone of skin) PMID:17012259; IBA; ISO; IEA
- Casp1 (caspase 1): involved in, IMP (occurs in cornea) PMID:29887864
- Cd160 (CD160 antigen): acts upstream of or within, IMP PMID:22801499
- Cd4 (CD4 antigen): acts upstream of or within, IMP PMID:14688352
- Cst11 (cystatin 11): involved in, IEA; ISS; IBA; ISO
- Defa1 (defensin, alpha 1): acts upstream of or within, IGI with Defa2 PMID:17273556; IGI with Defa3 PMID:17273556; IGI with Defa6 PMID:17273556 | involved in, IBA; ISO
- Defa2 (defensin, alpha, 2): acts upstream of or within, IGI with Defa1 PMID:11248802; IGI with Defa3 PMID:11248802; IGI with Defa6 PMID:11248802 | involved in, IBA; ISO
- Defa3 (defensin, alpha, 3): acts upstream of or within, IGI with Defa1 PMID:11248802; IGI with Defa2 PMID:11248802; IGI with Defa6 PMID:11248802 | involved in, IBA; ISO
- Defb1 (defensin beta 1): involved in, ISS; IBA; ISO
- Defb12 (defensin beta 12): acts upstream of or within, IDA PMID:12193721
- Defb4 (defensin beta 4): involved in, IDA PMID:20068036
- Defb6 (defensin beta 6): acts upstream of or within, IDA PMID:12193721
- Defb8 (defensin beta 8): involved in, IMP
- Dmbt1 (deleted in malignant brain tumors 1): involved in, IDA PMID:12884308; IBA; ISO
- Gsdmd (gasdermin D): involved in, IDA PMID:27383986; IMP PMID:37988464
- Ighm (immunoglobulin heavy constant mu): acts upstream of or within, IMP PMID:14688352 | involved in, ISO
- Iigp1 (interferon inducible GTPase 1): involved in, IDA PMID:19242543
- Il17a (interleukin 17A): involved in, IMP PMID:19144317; IEA
- Il17f (interleukin 17F): involved in, IMP PMID:19144317; IEA
- Il22ra1 (interleukin 22 receptor, alpha 1): acts upstream of or within, IMP PMID:22801499
- Lbp (lipopolysaccharide binding protein): acts upstream of or within, IMP PMID:12055258 | involved in, IMP PMID:9338787; IBA; IEA; ISO
- Lypd8 (LY6/PLAUR domain containing 8): involved in, IMP PMID:27027293; IBA
- Lyz1 (lysozyme 1): involved in, IDA PMID:14977423; IBA
- Lyz2 (lysozyme 2): involved in, IDA PMID:14977423; IBA; ISO
- Mmp7 (matrix metallopeptidase 7): acts upstream of or within, IMP PMID:11248802
- Mpeg1 (macrophage expressed gene 1): involved in, IMP PMID:23257510; IMP PMID:23753625; ISO
- Mr1 (major histocompatibility complex, class I-related): acts upstream of or within, IMP PMID:21190736 | involved in, IMP PMID:20581831; IEA; ISO
- Naip5 (NLR family, apoptosis inhibitory protein 5): involved in, TAS PMID:18414036; IMP PMID:29182158
- Nfkbiz (nuclear factor of kappa light polypeptide gene enhancer in B cells inhibitor, zeta): involved in, IMP PMID:31182790
- Peli3 (pellino 3): acts upstream of or within, IMP PMID:23892723
- Prkd1 (protein kinase D1): involved in, IMP PMID:27184844
- Reg3b (regenerating islet-derived 3 beta): involved in, IDA PMID:21694778
- Reg3g (regenerating islet-derived 3 gamma): involved in, IDA PMID:16931762
- Rnase6 (ribonuclease, RNase A family, 6): involved in, IDA PMID:25075772; IBA; ISO
- Serpine1 (serine (or cysteine) peptidase inhibitor, clade E, member 1): involved in, IMP PMID:17032919; ISO
- Slc11a1 (solute carrier family 11 (proton-coupled divalent metal ion transporters), member 1): acts upstream of or within, IMP PMID:6358358
- Ssc5d (scavenger receptor cysteine rich family, 5 domains): involved in, IDA PMID:21217009
- Tfeb (transcription factor EB): involved in, IMP PMID:27184844
- Tlr4 (toll-like receptor 4): acts upstream of or within, IMP PMID:15661922 | involved in, IBA
- Tnfrsf14 (tumor necrosis factor receptor superfamily, member 14 (herpesvirus entry mediator)): acts upstream of or within, IMP PMID:22801499 | involved in, IBA
- Trem2 (triggering receptor expressed on myeloid cells 2): acts upstream of or within positive effect, IMP (occurs in cornea) PMID:29887864
- Tusc2 (tumor suppressor 2, mitochondrial calcium regulator): acts upstream of or within, IMP PMID:24042119
- Umod (uromodulin): acts upstream of or within, IMP PMID:14665435; IMP PMID:14871399 | involved in, ISS; IEA; ISO

Genes annotated directly: involved in, IBA; ISO (21):
Defa16, Defa28, Defa8, Defa31, Defa11, Defa23, Defa13, Defa24, Defa9, Defa30, Defa10, Defa14, Defa25, Defa17, Defa15, Bpi, Defa7, Defa26, Defa40, Defa5, Defa34

Genes annotated directly: involved in, IBA (20):
- Defa-rs10 (defensin, alpha, related sequence 10)
- Defa-rs12 (defensin, alpha, related sequence 12)
- Defa-rs2 (defensin, alpha, related sequence 2)
- Defa12 (defensin, alpha, 12)
- Defa20 (defensin, alpha, 20)
- Defa21 (defensin, alpha, 21)
- Defa22 (defensin, alpha, 22)
- Defa29 (defensin, alpha, 29)
- Defa35 (defensin, alpha, 35)
- Defa4 (defensin, alpha, 4)
- Defa41 (defensin, alpha, 41)
- Defb10 (defensin beta 10)
- Defb11 (defensin beta 11)
- Defb2 (defensin beta 2)
- Defb37 (defensin beta 37)
- Defb38 (defensin beta 38)
- Defb39 (defensin beta 39)
- Defb40 (defensin beta 40)
- Defb9 (defensin beta 9)
- Lalba (lactalbumin, alpha)

Genes annotated directly: involved in, ISO (20):
Adm, App, B2m, Defa27, Defb20, Defb21, Defb22, Galp, H2bc21, Hamp, Hamp2, Igtp, Irgm1, Irgm2, Npy, Pfpl, Rps19, Tac1, Tslp, Vip

Genes annotated directly: involved in, IEA; ISO (12):
- Il23a (interleukin 23, alpha subunit p19)
- Optn (optineurin)
- Defb19 (defensin beta 19)
- Drosha (drosha, ribonuclease type III)
- Pycard (PYD and CARD domain containing)
- Defb42 (defensin beta 42)
- Ltf (lactotransferrin)
- Romo1 (reactive oxygen species modulator 1)
- Tlr9 (toll-like receptor 9)
- Rarres2 (retinoic acid receptor responder (tazarotene induced) 2)
- Rpl30 (ribosomal protein L30)
- Il12b (interleukin 12b)

Genes annotated directly: involved in, ISS; IEA; ISO (4):
Chga, Ctsg, Nod1, Hmgb2

Further genes annotated to more specific terms (5):
Elane Dao Trem3 F2 Trem1
